# negative regulation of serotonin uptake

Organism: Macaca mulatta
Source: Gene Ontology annotations
Aspect: biological process
Evidence codes: IEA electronic annotation

Any process that stops, prevents, or reduces the frequency, rate or extent of the directed movement of serotonin into a cell.

Genes annotated directly (3):
- GPM6B (glycoprotein M6B): involved in, IEA
- NOS1 (nitric oxide synthase 1): involved in, IEA
- SNCA (synuclein alpha): involved in, IEA

Identifier: GO:0051612
Synonyms: down regulation of serotonin uptake; down-regulation of serotonin uptake; downregulation of serotonin uptake; negative regulation of 5-HT uptake; negative regulation of 5-hydroxytryptamine uptake; negative regulation of 5HT uptake
Parent terms: is a negative regulation of neurotransmitter uptake; is a regulation of serotonin uptake
Regulates: negatively regulates serotonin uptake
